Kinase: STK35 (serine/threonine kinase 35)
Organism: Homo sapiens
Source: KEA3, prePPI library
Content: binding partners predicted by PrePPI

Interacting proteins (240):
JAK1, HIPK1, ALK, CDC42BPG, CIT, INSR, STK25, SRC, RIPK1, MATK, NEK3, RYK, PRKCD, LATS2, MAP4K5, SPEG, MAP4K4, IKBKB, BRAF, MAP3K4, TRIB1, SNRK, JAK2, CDK5, MAP4K1,
LMTK2, PKN3, YES1, MASTL, CAMK2D, STK3, CAMK2B, RPS6KB1, YWHAG, LIMK2, STK35, CDK15, CSNK1E, ASB7, DYRK1A, EPHA2, MAP3K20, MAPK14, FYN, NEK6, EP300, SIK3, BMX, ABL1, STK38,
IRAK1, MARK3, TLK1, MADD, SPTAN1, SRPK1, SCYL1, PAK2, CHEK1, PIK3R4, MAPK6, PSKH2, CCNT1, ITK, PRKACB, AURKA, RAF1, CDK9, CSNK1A1, MYO3B, MAP3K8, MAP3K2, PRKG2, SMAD4, HIPK3,
CAMK2A, TRIB3, MARK4, STK24, PDGFRB, YWHAE, SCYL2, PRKAA1, CCNB1, CCNA2, CSNK2A1, WNK2, CDK1, TAOK1, MAPK12, ASB16, PRKCG, LATS1, CCNE1, CSNK2A3, TRIO, DAPK3, PHKG2, ERBB3, PRKACA,
STK11, GSK3A, CCNF, MAP3K10, MAPK1, SMURF1, PRKCE, SIK1, CCND1, PRKCQ, PLK1, CDK8, MAST2, EPHA1, RPS6KA1, TSSK2, PRKD2, MAP3K7, GABPB1, OXSR1, ROCK2, PRKAR2B, MAP3K11, CDKL2, KALRN,
GRB2, GRK6, ULK4, MAPKAPK2, CAMKV, FGFR4, CDK13, ERBB4, SMG5, BCR, CSNK2A2, RPS6KA5, PRKAR1B, BMPR1B, PDLIM1, SIK2, ATM, PLK3, PLK4, MYLK, MAP2K7, SYK, IGF1R, LYN, PRKCZ,
NOTCH1, AAK1, PKN1, TNKS, KSR1, PLK5, MKNK1, ERBB2, RAD23B, LIMK1, STK32C, NEK11, MAP3K14, MAP4K2, PAK1, PTK2B, PRKCB, ROCK1, RIPK3, CDK16, ABL2, MAP3K1, PPP1R12A, DYRK2, STK4,
PASK, CDKL5, PRKAR2A, TAOK2, NEK9, PRKG1, NEK4, MAP3K5, ULK1, PDPK1, CHUK, CDK4, YWHAB, CSNK1D, CAMKK2, CSK, CCND3, PTK2, JAK3, DDX3X, PLS3, EGFR, GRK2, HSPA4, TSSK6,
IRS1, MAP3K3, MARK2, PRKCA, FGFR2, TESK1, TLK2, STK40, GRK5, TRIM28, ILK, PRP4K, RET, MERTK, CAMKK1, CDK2, DAPK1, PRKD3, PRKD1, CDK6, ELAVL1, PHF8, MAPKAPK5, STAT1, MINK1,
PRAG1, PAK4, CDK12, CAMK1, PKN2, PRKCI, CAMK2G, PPFIA1, AKT1, TGFBR1, EPHA4, TSSK1B, GSK3B, TESK2, GNB1
